Disease: early-onset autosomal dominant Alzheimer disease
Species: Homo sapiens
Database: GenCC gene-disease validity submissions
Identifier: MONDO:0015140

Genes (4):
- PSEN2 (presenilin 2): supportive (autosomal dominant, Orphanet) PMID:20301414
- PSEN1 (presenilin 1): supportive (autosomal dominant, Orphanet) PMID:20301414
- SORL1 (sortilin related receptor 1): supportive (autosomal dominant, Orphanet) PMID:22472873
- APP (amyloid beta precursor protein): supportive (autosomal dominant, Orphanet) PMID:20301414
